Disease: hypochromic microcytic anemia
Species: Xenopus tropicalis
Database: Alliance of Genome Resources disease annotations
Description: A microcytic anemia characterized by paler than normal blood cells.
Identifier: DOID:0050642
Parent terms: is a microcytic anemia; is a hypochromic anemia
Child terms with annotated genes: sideroblastic anemia 1 (1); iron deficiency anemia (63)
Evidence codes: IEA electronic annotation

Associated genes (1):
- tnf (tumor necrosis factor): implicated via orthology, IEA based on TNF (Hsa)

Further genes annotated to more specific terms (63):
- alas2 (5'-aminolevulinate synthase 2)
- apcs.2 (amyloid P component, serum, gene 2)
- apcs.3 (amyloid P component, serum gene 1)
- app (amyloid beta precursor protein)
- atp7a (ATPase copper transporting alpha)
- azgp1 (provisional) (alpha-2-glycoprotein 1, zinc-binding (provisional))
- c1qa (complement C1q A chain)
- crp.1 (C-reactive protein, pentraxin-related, gene 1)
- crp.2 (C-reactive protein, pentraxin-related, gene 2)
- cst8 (cystatin-C)
- fn1 (fibronectin 1)
- gpx1 (glutathione peroxidase 1)
- gsr (glutathione reductase)
- hamp (hepcidin 1)
- il6 (interleukin 6)
- ireb2 (iron responsive element binding protein 2)
- itga2 (integrin subunit alpha 2)
- kat5 (K(lysine) acetyltransferase 5)
- LOC100487769 (C-reactive protein)
- LOC100489587 (C-reactive protein)
- LOC100489659 (C-reactive protein)
- LOC100489750 (C-reactive protein)
- LOC100490728 (major histocompatibility complex class I-related gene protein-like)
- LOC100490829 (C-reactive protein)
- LOC100492409 (solute carrier family 40 member 1)
- LOC100494645 (C-reactive protein)
- LOC101730495 (C-reactive protein)
- LOC108644479 (C-reactive protein)
- MGC108147 (MGC108147 protein)
- mhc1-uaa (major histocompatibility complex, class I, UA alpha chain)
- mhc1-uba1.2 (major histocompatibility complex, class 1, UB alpha chain, subfamily 1, member 2)
- mhc1-uba12 (major histocompatibility complex, class 1, UB alpha chain, subfamily 12)
- mhc1-uba13 (major histocompatibility complex, class 1, UB alpha chain, subfamily 13, member 1)
- mhc1-uba13.2 (major histocompatibility complex, class 1, UB alpha chain, subfamily 13, member 2)
- mhc1-uba13.3 (major histocompatibility complex, class 1, UB alpha chain, subfamily 13, member 3)
- mhc1-uba13.4 (major histocompatibility complex, class 1, UB alpha chain, subfamily 13, member 4)
- mhc1-uba14 (major histocompatibility complex, class 1, UB alpha chain, subfamily 14)
- mhc1-uba15 (major histocompatibility complex, class 1, UB alpha chain, subfamily 15)
- mhc1-uba16 (major histocompatibility complex, class 1, UB alpha chain, subfamily 16, member 1)
- mhc1-uba16.2 (major histocompatibility complex, class 1, UB alpha chain, subfamily 16 member 2)
- mhc1-uba16.3 (major histocompatibility complex, class 1, UB alpha chain, subfamily 16, member 3)
- mhc1-uba2.2 (major histocompatibility complex, class 1, UB alpha chain, subfamily 2, member 2)
- mhc1-uba4 (major histocompatibility complex, class 1, UB alpha chain, subfamily 4)
- mhc1-uba5 (major histocompatibility complex, class 1, UB alpha chain, subfamily 5)
- mhc1-uba6 (major histocompatibility complex, class 1, UB alpha chain, subfamily 6, member 1)
- mhc1-uba7.2 (major histocompatibility complex, class 1, UB alpha chain, subfamily 7, member 2)
- mhc1-uba7.3 (major histocompatibility complex, class 1, UB alpha chain, subfamily 7, member 3)
- mhc1-uba7.4 (major histocompatibility complex, class 1, UB alpha chain, subfamily 7, member 4)
- mhc1-uba7.5 (major histocompatibility complex, class 1, UB alpha chain, subfamily 7, member 5)
- mhc1-uba7.6 (major histocompatibility complex, class 1, UB alpha chain, subfamily 7, member 6)
- mhc1-uca (major histocompatibility complex, class 1, UC alpha chain)
- mhc1-uda (major histocompatibility complex, class 1, UD alpha chain)
- mr1l (major histocompatibility complex, class I-related like)
- pon2 (paraoxonase 2)
- slc11a1 (solute carrier family 11 member 1)
- slc11a2 (solute carrier family 11 member 2)
- slc40a1 (solute carrier family 40 (iron-regulated transporter), member 1)
- slc4a1 (solute carrier family 4 member 1 (Diego blood group))
- tf (transferrin)
- XB5728872 (cystatin-like)
- XB5810166 (uncharacterized XB5810166)
- XB5886928 (uncharacterized XB5886928)
- XB990108 (cystatin-like)
